GO term: galactokinase activity
Species: Rattus norvegicus
Database: Gene Ontology annotations
Description: Catalysis of the reaction: D-galactose + ATP = alpha-D-galactose 1-phosphate + ADP + 2 H+.
Identifier: GO:0004335
Parent terms: is a phosphotransferase activity, alcohol group as acceptor; is a carbohydrate kinase activity
Aspect: molecular function
Evidence codes: IBA biological aspect of ancestor; IDA direct assay; IEA electronic annotation; ISO sequence orthology

Genes annotated directly (2):
- Galk2 (galactokinase 2): enables, IEA; IBA; ISO
- Galk1 (galactokinase 1): enables, IDA PMID:14304841; IDA PMID:6259949; IEA; ISO
